Organism: Homo sapiens
Source: Enrichr library CellMarker 2024
Set type: marker genes of a cell type
Resource: http://bio-bigdata.hrbmu.edu.cn/CellMarker/

Genes (26):
CAMP, CD14, CD33, CD55, CD68, CD80, CD86, CEACAM8, CSF3R, CTSG, CXCR1, CXCR2, ELANE, FCGR3A, FCGR3B, FPR1, FUT4, IL3RA, ITGAL, ITGAM, LYZ, MME, MPO, PRTN3, PTPRC,
SELL

Set: Neutrophil Peripheral Blood Human
